# AVM

Organism: Caenorhabditis elegans
Source: Alliance of Genome Resources curated wild-type expression

Neuron class of one sensory neuron, anterior ventral microtubule cell, touch receptor.

Genes expressed here (97):
- mtd-1 (Protein mtd-1): (Nematoda Life Stage, in situ reporter) PMID:12385749
- ceh-41 (Homeobox domain-containing protein): (L4 larva Ce, in situ reporter) PMID:32814896
- mec-8 (RRM domain-containing protein): (Nematoda Life Stage, immunohistochemistry) PMID:12397108
- nssp-76 (Activin_recp domain-containing protein): (Nematoda Life Stage, in situ reporter) PMID:12124626
- cct-2 (T-complex protein 1 subunit beta): (Nematoda Life Stage, in situ reporter) PMID:12124626
- pat-4 (Integrin-linked protein kinase homolog pat-4): (Nematoda Life Stage, in situ reporter) PMID:12015115
- pig-1 (Maternal embryonic leucine zipper kinase): (Nematoda Life Stage, in situ reporter) PMID:16774992
- ceh-39 (Homeobox protein ceh-39): (L4 larva Ce, in situ reporter) PMID:32814896
- mir-234 (ncRNA): (fully-elongated embryo Ce, in situ reporter) PMID:31200102; (3-fold embryo Ce, in situ reporter) PMID:31200102; 2 more
- mec-2 (Band 7 domain-containing protein;Mechanosensory protein 2): (Nematoda Life Stage, in situ reporter) PMID:15530389; (Nematoda Life Stage, in situ reporter) PMID:7477350; 1 more
- zag-1 (Zinc finger E-box-binding homeobox protein zag-1): (L4 larva Ce, in situ reporter) PMID:32814896; (Nematoda Life Stage, in situ reporter) PMID:30291162
- ceh-30 (Homeobox protein ceh-30): (L4 larva Ce, in situ reporter) PMID:32814896
- mec-19 (uncharacterized protein): (Nematoda Life Stage, in situ reporter) PMID:22087002
- lgc-37 (Ligand-Gated ion Channel): (Nematoda Life Stage, in situ reporter) PMID:27740909; (Nematoda Life Stage, in situ reporter) PMID:22087002
- ceh-74 (Homeobox domain-containing protein): (L4 larva Ce, in situ reporter) PMID:32814896
- unc-40 (Netrin receptor unc-40): (Nematoda Life Stage, in situ reporter) PMID:26148345
- lin-41 (Protein lin-41): (Nematoda Life Stage, in situ reporter) PMID:23599497; (Nematoda Life Stage, expression assay) PMID:35622497
- ceh-82 (Homeobox domain-containing protein): (L4 larva Ce, in situ reporter) PMID:32814896
- dop-1 (Dopamine receptor 1): (Nematoda Life Stage, in situ reporter) PMID:14568548
- ceh-100 (Homeobox domain-containing protein): (L4 larva Ce, expression assay) PMID:32814896
- alr-1 (Homeobox ARX homolog alr-1): (L4 larva Ce, in situ reporter) PMID:32814896; (Nematoda Life Stage, in situ reporter) PMID:21368126; 1 more
- ptl-1 (Microtubule-associated protein): (Nematoda Life Stage, immunohistochemistry) PMID:8937984; (Nematoda Life Stage, in situ reporter) PMID:18807071
- unc-69 (Short coiled-coil protein;Short coiled-coil protein homolog): (Nematoda Life Stage, in situ reporter) PMID:16725058
- mpz-1 (PDZ domain-containing protein): (Nematoda Life Stage, in situ reporter) PMID:16890216
- lin-39 (Homeobox protein lin-39): (L4 larva Ce, in situ reporter) PMID:32814896; (Nematoda Life Stage, in situ reporter) PMID:35226663
- inx-7 (Innexin;Innexin-7): (Nematoda Life Stage, in situ reporter) PMID:19621339
- chdp-1 (Calponin homology domain-containing protein): (adult Ce, in situ reporter) PMID:27415421; (larva Ce, in situ reporter) PMID:27415421; 1 more
- mec-4 (Degenerin mec-4): (Nematoda Life Stage, in situ reporter) PMID:18385318; (Nematoda Life Stage, in situ reporter) PMID:30635266; 2 more
- zyg-8 (Serine/threonine-protein kinase zyg-8): (Nematoda Life Stage, immunohistochemistry) PMID:22956537
- unc-2 (Voltage-dependent calcium channel type A subunit alpha-1): (Nematoda Life Stage, in situ reporter) PMID:12878695
- gcy-35 (Guanylate cyclase domain-containing protein;Soluble guanylate cyclase gcy-35): (Nematoda Life Stage, in situ reporter) PMID:15203005; (Nematoda Life Stage, in situ reporter) PMID:15220933
- ceh-18 (Homeobox protein ceh-18;POU domain protein): (L4 larva Ce, in situ reporter) PMID:32814896
- acr-23 (Acetylcholine receptor monepantel-1;Betaine receptor acr-23): (Nematoda Life Stage, in situ reporter) PMID:24212673
- lin-4 (ncRNA): (Nematoda Life Stage, in situ reporter) PMID:22692424
- nck-1 (NCK (Non-Catalytic region of tyrosine Kinase) adaptor protein family): (Nematoda Life Stage, in situ reporter) PMID:21443870
- ceh-58 (Homeobox domain-containing protein): (L4 larva Ce, expression assay) PMID:32814896
- ceh-20 (Homeobox protein ceh-20): (L4 larva Ce, expression assay) PMID:32814896
- srab-8 (Serpentine Receptor, class AB (Class A-like)): (Nematoda Life Stage, in situ reporter) PMID:29293491
- pag-3 (Zinc finger protein GFI1 homolog pag-3): (Nematoda Life Stage, in situ reporter) PMID:9169852
- ceh-38 (Homeobox protein ceh-38;One cut domain family member): (L4 larva Ce, in situ reporter) PMID:32814896
- egl-21 (Carboxypeptidase E): (Nematoda Life Stage, in situ reporter) PMID:12657671
- unc-62 (Homeobox protein unc-62): (L4 larva Ce, in situ reporter) PMID:32814896
- spas-1 (Spastin homolog): (L4 larva Ce, in situ reporter) PMID:32550364
- mig-10 (Abnormal cell migration protein 10): (Nematoda Life Stage, in situ reporter) PMID:16563765
- ani-1 (Anillin-like protein 1): (Nematoda Life Stage, in situ reporter) PMID:25843030
- mec-3 (Mechanosensory protein 3): (Nematoda Life Stage, in situ reporter) PMID:30635266; (Nematoda Life Stage, in situ reporter) PMID:2576011; 3 more
- pat-2 (Integrin alpha pat-2): (Nematoda Life Stage, in situ reporter) PMID:24806678
- max-2 (Serine/threonine-protein kinase max-2;non-specific serine/threonine protein kinase): (Nematoda Life Stage, in situ reporter) PMID:17050621
- ceh-89 (Homeodomain-only protein): (L4 larva Ce, expression assay) PMID:32814896
- srj-45 (Serpentine Receptor, class J): (Nematoda Life Stage, in situ reporter) PMID:28108553
- mfb-1 (F-box domain-containing protein): (Nematoda Life Stage, in situ reporter) PMID:25653375
- ceh-88 (Homeobox domain-containing protein): (L4 larva Ce, in situ reporter) PMID:32814896
- mec-10 (Degenerin mec-10): (Nematoda Life Stage, in situ reporter) PMID:7509039
- cam-1 (Tyrosine-protein kinase receptor cam-1): (Nematoda Life Stage, in situ reporter) PMID:10556063
- ceh-21 (Homeobox protein ceh-21): (L4 larva Ce, in situ reporter) PMID:32814896
- lin-14 (Protein lin-14): (Nematoda Life Stage, in situ reporter) PMID:22692424
- elp-1 (Echinoderm microtubule-associated protein-like elp-1;HELP domain-containing protein): (Nematoda Life Stage, in situ reporter) PMID:19014691
- gab-1 (Gamma-aminobutyric acid receptor subunit beta): (Nematoda Life Stage, in situ reporter) PMID:27740909; (Nematoda Life Stage, in situ reporter) PMID:22087002
- scc-1 (Sister chromatid cohesion protein 1): (Nematoda Life Stage, immunohistochemistry) PMID:12808038
- tiam-1 (DH domain-containing protein): (Nematoda Life Stage, in situ reporter) PMID:22570618
- let-7 (ncRNA): (Nematoda Life Stage, in situ reporter) PMID:23599497
- C03A3.3 (Metallo-beta-lactamase domain-containing protein): (Nematoda Life Stage, in situ reporter) PMID:12124626
- unc-36 (Voltage-dependent calcium channel unc-36): (Nematoda Life Stage, in situ reporter) PMID:16838374
- ceh-44 (Homeobox protein cut-like ceh-44): (L4 larva Ce, expression assay) PMID:32814896
- madd-2 (E3 ubiquitin-protein ligase TRIM9): (Nematoda Life Stage, in situ reporter) PMID:20627078
- mec-17 (Alpha-tubulin N-acetyltransferase 1;N-acetyltransferase domain-containing protein): (Nematoda Life Stage, in situ reporter) PMID:12124626
- mir-241 (ncRNA): (Nematoda Life Stage, in situ reporter) PMID:23599497
- unc-9 (Innexin;Innexin unc-9): (Nematoda Life Stage, in situ reporter) PMID:19621339
- lin-29 (C2H2-type domain-containing protein;Zinc finger transcription factor lin-29): (Nematoda Life Stage, expression assay) PMID:30599092
- mab-21 (Protein male abnormal 21): (Nematoda Life Stage, in situ reporter) PMID:11500979
- ahr-1 (Aryl hydrocarbon receptor protein 1): (Nematoda Life Stage, in situ reporter) PMID:15136141; (Nematoda Life Stage, in situ reporter) PMID:30291162
- tba-1 (Tubulin alpha chain): (Nematoda Life Stage, in situ reporter) PMID:8589736; (Nematoda Life Stage, in situ reporter) PMID:7742369; 1 more
- ceh-48 (One cut domain family member): (L4 larva Ce, in situ reporter) PMID:32814896
- sdn-1 (Syndecan;putative syndecan): (Nematoda Life Stage, in situ reporter) PMID:26148345; (Nematoda Life Stage, in situ reporter) PMID:28576860
- ceh-14 (LIM/homeobox protein ceh-14): (Nematoda Life Stage, in situ reporter) PMID:23608457
- gpa-16 (Guanine nucleotide-binding protein alpha-16 subunit): (Nematoda Life Stage, in situ reporter) PMID:10192394
- unc-32 (V-type proton ATPase 116 kDa subunit a 1): (Nematoda Life Stage, in situ reporter) PMID:11110798
- unc-86 (Transcription factor unc-86): (L4 larva Ce, expression assay) PMID:32814896; (Nematoda Life Stage, in situ reporter) PMID:33378642
- mec-6 (Mechanosensory abnormality protein 6): (Nematoda Life Stage, in situ reporter) PMID:12478294
- lgc-55 (Ligand-Gated ion Channel): (Nematoda Life Stage, in situ reporter) PMID:19574391
- cct-4 (T-complex protein 1 subunit delta): (Nematoda Life Stage, in situ reporter) PMID:12124626
- rhgf-2 (DH domain-containing protein): (Nematoda Life Stage, in situ reporter) PMID:22363657
- rib-1 (Exostosin-1 homolog): (Nematoda Life Stage, in situ reporter) PMID:28068429
- frpr-12 (G-protein coupled receptors family 1 profile domain-containing protein): (Nematoda Life Stage, in situ reporter) PMID:34741504
- pdfr-1 (Calcitonin receptor-like protein 1): (Nematoda Life Stage, in situ reporter) PMID:23143519
- mec-7 (Tubulin beta-1 chain): (Nematoda Life Stage, immunohistochemistry) PMID:7983175; (Nematoda Life Stage, immunohistochemistry) PMID:8187641; 3 more
- mir-84 (ncRNA): (Nematoda Life Stage, in situ reporter) PMID:23599497
- rpm-1 (E3 ubiquitin-protein ligase rpm-1): (Nematoda Life Stage, in situ reporter) PMID:18385318
- unc-97 (LIM domain-containing protein unc-97): (Nematoda Life Stage, in situ reporter) PMID:9885243
- goa-1 (Guanine nucleotide-binding protein G(o) subunit alpha): (Nematoda Life Stage, in situ reporter) PMID:7886454
- nlp-69 (Neuropeptide-Like Protein): (Nematoda Life Stage, in situ reporter) PMID:22087002
- flp-4 (FMRF-Like Peptide): (Nematoda Life Stage, in situ reporter) PMID:15236235
- egl-46 (Transcription factor egl-46): (Nematoda Life Stage, in situ reporter) PMID:11274062
- eat-4 (Major facilitator superfamily (MFS) profile domain-containing protein;putative vesicular glutamate transporter eat-4): (Nematoda Life Stage, in situ reporter) PMID:33378642; (Nematoda Life Stage, in situ reporter) PMID:9870947; 1 more
- pat-6 (Paralyzed arrest at two-fold protein 6): (Nematoda Life Stage, in situ reporter) PMID:12781130
- egl-3 (Neuroendocrine convertase 2): (Nematoda Life Stage, immunohistochemistry) PMID:11717360
- flp-20 (FMRF-Like Peptide): (Nematoda Life Stage, in situ reporter) PMID:33378642; (Nematoda Life Stage, in situ reporter) PMID:15236235

Identifier: WBbt:0003832
Parent terms: is a touch receptor neuron
Child terms with annotated genes: QR.paa nucleus (1)
